Transcription factor: ZNF142 (zinc finger protein 142)
Species: Homo sapiens
Database: ChEA3 tissue library, liver
Content: genes co-expressed with the factor in samples of this tissue

Co-expressed genes (300):
PRRC2A, HCFC1, SRCAP, SETD1A, SIPA1L3, TNRC18, BAZ2A, SMARCA4, POLR1A, PKD1P6, MAU2, SETD1B, INTS1, NPLOC4, CREBBP, PCNX3, KMT2D, TRRAP, SNRNP200, ATXN2L, ZC3H4, MED12, SBF1, EP400, DIDO1,
RPTOR, CAD, TRIM28, EHMT1, PRRC2B, NACC1, HNRNPUL1, DROSHA, POLR2A, PKD1P1, ARHGAP39, GCN1, SMCR8, NDOR1, SAMD4B, LARP1, U2AF2, FOXK1, HMGXB3, SOCS7, DHX30, FBXO41, ANKRD11, PTBP1, PKD1,
NUP214, SCAF1, GATAD2A, RNF44, TMEM201, PRR12, ZNF282, CACTIN, RP11-958N24.1, MYO19, JADE2, ZNF646, ANKRD52, GTF3C1, PCNT, ATP13A1, MAML1, SCRIB, NCOR2, DOT1L, PPP1R37, POM121, PTPN23, UPF1, TNPO2,
EHMT2, KATNIP, MTCL2, RAI1, SUPT6H, DHX37, TCF20, SACK1H, TAOK2, ARID1A, KHSRP, ILF3, MED22, UNKL, PFAS, SYMPK, CHD8, SAP130, CIZ1, CAPN15, TET3, CIC, CABIN1, PPP6R1, MAP3K10,
DDX11, TBC1D10B, PLEC, RP11-1212A22.1, TAF4, RBM15B, RABL6, STRN4, DNMT1, SMARCC1, ZNF213, GMEB2, INCENP, BICRA, PROSER3, RAVER1, XRCC3, PRPF8, CCDC97, RNF40, PIP5K1C, DNAAF5, FBXL18, AP5Z1, DHX34,
EP300, CAMSAP1, WIZ, WNK1, SNAPC4, NUP188, TAF6, CHERP, UBN1, POLD1, IP6K1, PASK, BAG6, ZNF609, UBAP2L, BRD9, MCM3AP, SF3A1, TTLL4, NSD1, POLE, CRTC1, SMPD4, SART3, DBF4B,
FOXK2, APC2, CELSR3, RBM28, MYO9B, SFSWAP, DIP2A, DCTN1, TSC2, ZNF865, CHAF1A, RECQL4, NOM1, BCL9, NCOA6, TCOF1, PPIP5K1, HTT, QRICH1, ZSCAN25, ZNF707, VARS1, ZNF746, GOLGA3, PROB1,
CSNK1G2, SH3BP5L, IRAK1, AXIN1, AP3D1, RNF216, ZNF777, CPSF1, DGKZ, DHX38, PIK3R2, JRK, ACACA, CNOT3, USP19, AGAP1, PKN1, ZNF384, POM121C, ZSWIM4, ZC3H7B, ZNF628, SPINDOC, MYBBP1A, FBRS,
MAFG, FBXL19, PDCD11, MARK2, SPEN, QSOX2, SENP3, BRPF1, PHF19, RCC2, MED24, EIF4G1, TONSL, CSNK1D, ZMIZ2, TSSK5P, DLG5, ATF6B, RTL10, CNNM4, KRABD3, DMWD, GIT1, NBEAL2, ADGRL1,
ATXN1L, DUSP8P5, HDAC4, CEP131, MACROH2A1, MED25, CBX2, PLCB3, NCKAP5L, UHRF1, ZNF783, POLR3A, HUWE1, SRRM2, RAB35, SEC16A, SIN3B, CCDC93, BTBD2, DDX23, PIAS4, PIEZO1, ANO8, HDAC7, CASZ1,
BLTP2, LIMK1, PRDM15, PACS1, EXOC7, LONP1, CHD3, LMNB2, TRAF7, GIGYF1, ABCF1, ZNF598, RTEL1, ACIN1, DVL3, NUMA1, BRD4, CASC3, RPL8, IQCE, MECP2, GAK, HERC2, CTB-50L17.10, FAM168B,
DDX51, MAP2K7, KANSL1, SUGP2, FBF1, ZNF335, LIG3, TRIM11, ASB16, GSE1, KIF18B, SLC12A9, EIF3B, KDM3B, NOL6, UNK, ANKRD17, KIAA1549, TRIM65, AMBRA1, TRIO, PI4KA, RRP1B, EFTUD2, ATN1
